Organism: Gallus gallus
Source: Gene Ontology annotations
Aspect: biological process
Evidence codes: IEA electronic annotation; ISS sequence or structural similarity

Genes annotated directly (1):
- NTRK2 (neurotrophic receptor tyrosine kinase 2): involved in, IEA; ISS

Genes annotated directly: involved in, IEA (6):
BRINP1, GBA2, MAP2, MPP5, NPY, TAOK1

Further genes annotated to more specific terms (17):
B4GALT5, B4GALT6, DRAXIN, EPHA4, EPHB2, KIF1BP, LHX6, LHX8, NFIB, NRP2, RAPGEF2, ROBO1, SEMA3E, SLIT2, SPAST, UQCRQ, ZMIZ1

GO term: central nervous system neuron development
The process whose specific outcome is the progression of a neuron whose cell body is located in the central nervous system, from initial commitment of the cell to a neuronal fate, to the fully functional differentiated neuron.
Identifier: GO:0021954
Parent terms: is a neuron development; part of central nervous system neuron differentiation
Child terms with annotated genes: forebrain neuron development (7); olfactory bulb interneuron development (2); central nervous system neuron axonogenesis (9)
